Organism: Caenorhabditis elegans
Source: WormBase anatomy annotations

Genes expressed here (1):
- dig-1 (Mesocentin): WBPaper00028377

Structure: SM3L.pp
post-embryonic cell of pedigree SM3L.pp
Identifier: WBbt:0007345
Parent terms: is a post-embryonic cell
